# PMC2880427-bcr2472-S6.xls-core Down Edge weights-Unnamed 4

Organism: Homo sapiens
Source: Enrichr library Rummagene signatures
Set type: gene sets mined from supplementary tables of open-access papers
Resource: https://rummagene.com/

Labelled down (43):
- ACAT2 (acetyl-CoA acetyltransferase 2)
- ADSS2 (adenylosuccinate synthase 2)
- CAMK1 (calcium/calmodulin dependent protein kinase I)
- CMAS (cytidine monophosphate N-acetylneuraminic acid synthetase)
- DAPK3 (death associated protein kinase 3)
- DERA (deoxyribose-phosphate aldolase)
- DISC1 (DISC1 scaffold protein)
- FDPS (farnesyl diphosphate synthase)
- FUBP1 (far upstream element binding protein 1)
- GHITM (growth hormone inducible transmembrane protein)
- GOT2 (glutamic-oxaloacetic transaminase 2)
- HLA-DMB (major histocompatibility complex, class II, DM beta)
- HNRNPH1 (heterogeneous nuclear ribonucleoprotein H1)
- LAIR1 (leukocyte associated immunoglobulin like receptor 1)
- LAIR2 (leukocyte associated immunoglobulin like receptor 2)
- MAD2L1BP (MAD2L1 binding protein)
- NDUFS1 (NADH:ubiquinone oxidoreductase core subunit S1)
- NELL2 (neural EGFL like 2)
- OGT (O-linked N-acetylglucosamine (GlcNAc) transferase)
- PDHA1 (pyruvate dehydrogenase E1 subunit alpha 1)
- PHKB (phosphorylase kinase regulatory subunit beta)
- PMVK (phosphomevalonate kinase)
- PSEN1 (presenilin 1)
- PSME2 (proteasome activator subunit 2)
- PTGDR2 (prostaglandin D2 receptor 2)
- SGSH (N-sulfoglucosamine sulfohydrolase)
- SLC66A3 (solute carrier family 66 member 3)
- SLC71A2 (solute carrier family 71 member 2)
- SRSF2 (serine and arginine rich splicing factor 2)
- SULT1A1 (sulfotransferase family 1A member 1)
- SULT1A2 (sulfotransferase family 1A member 2)
- SULT1A3 (sulfotransferase family 1A member 3)
- SULT1A4 (sulfotransferase family 1A member 4)
- SYK (spleen associated tyrosine kinase)
- TARDBP (TAR DNA binding protein)
- TERF2IP (TERF2 interacting protein)
- TOR3A (torsin family 3 member A)
- TPP2 (tripeptidyl peptidase 2)
- TUFM (Tu translation elongation factor, mitochondrial)
- UQCRFS1 (ubiquinol-cytochrome c reductase, Rieske iron-sulfur polypeptide 1)
- UQCRFS1P1 (ubiquinol-cytochrome c reductase, Rieske iron-sulfur polypeptide 1 pseudogene 1)
- WWP1 (WW domain containing E3 ubiquitin protein ligase 1)
- ZSWIM8 (zinc finger SWIM-type containing 8)

Study: PMC2880427
